Gene set: Recoverin family
Species: Homo sapiens
Database: Harmonizome dataset InterPro Predicted Protein Domain Annotations
Link: https://www.ebi.ac.uk/interpro/entry/IPR028846
Set type: protein domain
Association: protein-protein domain associations by sequence similarity to domain signatures
Measurement: association by computational motif search

Genes (15):
- GUCA1C (guanylate cyclase activator 1C)
- HPCAL4 (hippocalcin like 4)
- GUCA1B (guanylate cyclase activator 1B)
- GUCA1A (guanylate cyclase activator 1A)
- RCVRN (recoverin)
- HPCAL1 (hippocalcin like 1)
- HPCA (hippocalcin)
- NCALD (neurocalcin delta)
- VSNL1 (visinin like 1)
- KCNIP1 (potassium voltage-gated channel interacting protein 1)
- NCS1 (neuronal calcium sensor 1)
- KCNIP4 (potassium voltage-gated channel interacting protein 4)
- CLXN (calaxin)
- KCNIP3 (potassium voltage-gated channel interacting protein 3)
- KCNIP2 (potassium voltage-gated channel interacting protein 2)
